abnormal blastocoele morphology
Mus musculus (genes given as human orthologs), Harmonizome dataset MPO Gene-Phenotype Associations

any structural anomaly the fluid-filled cavity of the blastocyst of the preimplantation embryo of mammals (Mammalian Phenotype Ontology, MP_0004963)

Link: http://www.informatics.jax.org/searches/Phat.cgi?id=MP:0004963
Set type: phenotype
Association: gene-phenotype associations from phenotyping studies of knockout mice
Measurement: association by various assays depending on phenotype

Genes (26):
POLR1B NUP214 MCM10 RPL38 CDX2 EMG1 KLF5 CTNNA1 PIKFYVE FBXO5 PLCB3 LAMA1 SERPINB5 CDH1 INCENP ITGB1 SMN1 BIRC5 NOC3L FGFR2 TEAD4 WDR36 GNL3 AATF HNF1B
PCYT1A
